Sumo proteins (SUMO)
Drosophila melanogaster, FlyBase gene groups

Identifier: FBgg0001753
Parent terms: subgroup of Ubiquitin-like proteins (UBL)

Members (1):
- Sumo (Small ubiquitin like modifier)
